Pteropus alecto: curated Gene Ontology annotations
Source: UniProt-GOA
Evidence codes: IDA direct assay; ISS sequence or structural similarity

apical plasma membrane (cellular component, GO:0016324)
- SLC39A4 (Zinc transporter ZIP4): located in, ISS

bicellular tight junction (cellular component, GO:0005923)
- PAL_GLEAN10009933 (Alpha-actinin-1): located in, ISS

blood microparticle (cellular component, GO:0072562)
- PAL_GLEAN10000575 (Transforming growth factor beta): located in, ISS

cell body (cellular component, GO:0044297)
- PAL_GLEAN10008520 (Actin, gamma-enteric smooth muscle): located in, ISS (part of mesenchymal stem cell)

cell leading edge (cellular component, GO:0031252)
- PAL_GLEAN10009933: located in, ISS

cell surface (cellular component, GO:0009986)
- PAL_GLEAN10000575: located in, ISS

chromatin (cellular component, GO:0000785)
- PAL_GLEAN10016660 (High mobility group protein B2): located in, ISS

cis-Golgi network (cellular component, GO:0005801)
- PAL_GLEAN10020676 (RNA 2',3'-cyclic phosphatase ANGEL1): located in, ISS

cytoplasm (cellular component, GO:0005737)
- PAL_GLEAN10000575: located in, ISS
- PAL_GLEAN10020894 (Histidine kinase/HSP90-like ATPase domain-containing protein): located in, ISS
- PAL_GLEAN10016660: located in, ISS
- PAL_GLEAN10008520: located in, ISS (part of mesenchymal stem cell)

cytoskeleton (cellular component, GO:0005856)
- PAL_GLEAN10018968 (Actin, cytoplasmic 1): located in, ISS

cytosol (cellular component, GO:0005829)
- PAL_GLEAN10015723 (Dynamin-1-like protein): located in, ISS
- PAL_GLEAN10021574 (Eukaryotic translation initiation factor 4E-binding protein 1): located in, ISS
- PAL_GLEAN10020676: located in, ISS
- PAL_GLEAN10002500 (Receptor-interacting serine/threonine-protein kinase 3): located in, ISS

dense body (cellular component, GO:0097433)
- PAL_GLEAN10018968: located in, ISS
- PAL_GLEAN10009933: located in, ISS

endoplasmic reticulum (cellular component, GO:0005783)
- PAL_GLEAN10020676: located in, ISS

endoplasmic reticulum membrane (cellular component, GO:0005789)
- PAL_GLEAN10016996 (Calnexin): located in, ISS

extracellular exosome (cellular component, GO:0070062)
- APOE (Apolipoprotein E): located in, ISS

extracellular matrix (cellular component, GO:0031012)
- PAL_GLEAN10012181 (Transforming growth factor beta): located in, ISS

extracellular region (cellular component, GO:0005576)
- PAL_GLEAN10000575: located in, ISS
- APOC1 (Apolipoprotein C-I): located in, ISS
- PAL_GLEAN10012181: located in, ISS
- PAL_GLEAN10020921 (Creatine kinase B-type): located in, ISS
- APOE: located in, ISS
- PAL_GLEAN10016660: located in, ISS
- PAL_GLEAN10004020 (Creatine kinase M-type): located in, ISS

extracellular vesicle (cellular component, GO:1903561)
- APOE: located in, ISS

filopodium (cellular component, GO:0030175)
- PAL_GLEAN10008520: located in, ISS (part of mesenchymal stem cell)

focal adhesion (cellular component, GO:0005925)
- PAL_GLEAN10018968: located in, ISS
- PAL_GLEAN10009933: located in, ISS

inner dense plaque of desmosome (cellular component, GO:0090637)
- PAL_GLEAN10009933: located in, ISS

lamellipodium (cellular component, GO:0030027)
- PAL_GLEAN10009933: located in, ISS
- PAL_GLEAN10008520: located in, ISS (part of mesenchymal stem cell)

lateral plasma membrane (cellular component, GO:0016328)
- PAL_GLEAN10009933: located in, ISS

membrane (cellular component, GO:0016020)
- PAL_GLEAN10008007 (receptor protein serine/threonine kinase): located in, ISS

mitochondrion (cellular component, GO:0005739)
- PAL_GLEAN10015723: located in, ISS

multivesicular body, internal vesicle (cellular component, GO:0097487)
- APOE: located in, ISS

nucleus (cellular component, GO:0005634)
- PAL_GLEAN10017636 (Prospero domain-containing protein): located in, ISS
- PAL_GLEAN10000575: located in, ISS
- PAL_GLEAN10020676: located in, ISS
- PAL_GLEAN10000964 (Multiple epidermal growth factor-like domains protein 8): located in, ISS (part of fibroblast)
- PAL_GLEAN10015502 (Actin-related protein 6): located in, ISS
- PAL_GLEAN10020894: located in, ISS
- PAL_GLEAN10016660: located in, ISS
- PAL_GLEAN10019140 (Nuclear respiratory factor 1 NLS/DNA-binding dimerisation domain-containing protein): located in, ISS

outer dense plaque of desmosome (cellular component, GO:0090636)
- PAL_GLEAN10009933: located in, ISS

perinuclear region of cytoplasm (cellular component, GO:0048471)
- PAL_GLEAN10020676: located in, ISS

plasma membrane (cellular component, GO:0005886)
- SLC39A4: located in, ISS
- PAL_GLEAN10018968: located in, ISS

protein-containing complex (cellular component, GO:0032991)
- PAL_GLEAN10023391 (Peptidyl-prolyl cis-trans isomerase): part of, ISS

recycling endosome membrane (cellular component, GO:0055038)
- SLC39A4: located in, ISS

ripoptosome (cellular component, GO:0097342)
- PAL_GLEAN10026114 (Caspase-8): part of, ISS

sarcolemma (cellular component, GO:0042383)
- PAL_GLEAN10009933: located in, ISS

smooth muscle dense body (cellular component, GO:0030486)
- PAL_GLEAN10009933: located in, ISS

stress fiber (cellular component, GO:0001725)
- PAL_GLEAN10009933: located in, ISS

terminal web (cellular component, GO:1990357)
- PAL_GLEAN10009933: located in, ISS

zonula adherens (cellular component, GO:0005915)
- PAL_GLEAN10009933: located in, ISS

ATP biosynthetic process (biological process, GO:0006754)
- PAL_GLEAN10000575: involved in, ISS

BMP signaling pathway (biological process, GO:0030509)
- PAL_GLEAN10000964: involved in, ISS (results in morphogenesis of ophthalmic nerve)

DNA geometric change (biological process, GO:0032392)
- PAL_GLEAN10006805 (High mobility group protein B1): involved in, ISS
- PAL_GLEAN10016660: involved in, ISS

DNA topological change (biological process, GO:0006265)
- PAL_GLEAN10016660: involved in, ISS

G protein-coupled acetylcholine receptor signaling pathway (biological process, GO:0007213)
- PAL_GLEAN10011456 (Muscarinic acetylcholine receptor): involved in, ISS (occurs in pinealocyte)

T cell differentiation in thymus (biological process, GO:0033077)
- PAL_GLEAN10002500: involved in, ISS

T cell homeostasis (biological process, GO:0043029)
- PAL_GLEAN10002500: involved in, ISS

absorption of visible light (biological process, GO:0016038)
- PAL_GLEAN10022316 (Rhodopsin): involved in, ISS

activin receptor signaling pathway (biological process, GO:0032924)
- PAL_GLEAN10008007: involved in, ISS

amyloid fibril formation (biological process, GO:1990000)
- PAL_GLEAN10002500: involved in, ISS (happens during necroptotic process)

apoptotic process (biological process, GO:0006915)
- PAL_GLEAN10026114: involved in, ISS

cardiac epithelial to mesenchymal transition (biological process, GO:0060317)
- PAL_GLEAN10012181: involved in, ISS
- PAL_GLEAN10008007: involved in, ISS

cardiac muscle cell proliferation (biological process, GO:0060038)
- PAL_GLEAN10012181: involved in, ISS

cardioblast differentiation (biological process, GO:0010002)
- PAL_GLEAN10012181: involved in, ISS

cell migration (biological process, GO:0016477)
- PAL_GLEAN10012181: involved in, ISS

cell morphogenesis (biological process, GO:0000902)
- PAL_GLEAN10012181: involved in, ISS

cell-cell junction organization (biological process, GO:0045216)
- PAL_GLEAN10000575: involved in, ISS
- PAL_GLEAN10012181: involved in, ISS

cellular response to transforming growth factor beta stimulus (biological process, GO:0071560)
- PAL_GLEAN10000575: involved in, ISS

chondrocyte differentiation (biological process, GO:0002062)
- PAL_GLEAN10000575: involved in, ISS

collagen fibril organization (biological process, GO:0030199)
- PAL_GLEAN10012181: involved in, ISS

defense response to Gram-negative bacterium (biological process, GO:0050829)
- PAL_GLEAN10016660: involved in, ISS

defense response to Gram-positive bacterium (biological process, GO:0050830)
- PAL_GLEAN10016660: involved in, ISS

determination of digestive tract left/right asymmetry (biological process, GO:0071907)
- PAL_GLEAN10000964: involved in, ISS

determination of heart left/right asymmetry (biological process, GO:0061371)
- PAL_GLEAN10000964: involved in, ISS

embryonic digestive tract development (biological process, GO:0048566)
- PAL_GLEAN10012181: involved in, ISS

embryonic heart tube left/right pattern formation (biological process, GO:0060971)
- PAL_GLEAN10000964: involved in, ISS

embryonic heart tube morphogenesis (biological process, GO:0003143)
- PAL_GLEAN10000964: involved in, ISS

embryonic limb morphogenesis (biological process, GO:0030326)
- PAL_GLEAN10000964: involved in, ISS

embryonic skeletal system morphogenesis (biological process, GO:0048704)
- PAL_GLEAN10000964: involved in, ISS

endochondral bone morphogenesis (biological process, GO:0060350)
- PAL_GLEAN10026129 (Bone morphogenetic protein receptor type-2): involved in, ISS

endothelial cell activation (biological process, GO:0042118)
- PAL_GLEAN10008007: involved in, ISS

entrainment of circadian clock (biological process, GO:0009649)
- PAL_GLEAN10011456: involved in, ISS (occurs in pinealocyte)

epithelial cell differentiation (biological process, GO:0030855)
- PAL_GLEAN10012181: acts upstream of, ISS

epithelial to mesenchymal transition (biological process, GO:0001837)
- PAL_GLEAN10012181: involved in, ISS

execution phase of apoptosis (biological process, GO:0097194)
- PAL_GLEAN10026114: involved in, ISS

extracellular matrix assembly (biological process, GO:0085029)
- PAL_GLEAN10000575: involved in, ISS

extrinsic apoptotic signaling pathway (biological process, GO:0097191)
- PAL_GLEAN10000575: involved in, ISS
- PAL_GLEAN10012181: involved in, ISS

eye development (biological process, GO:0001654)
- PAL_GLEAN10012181: involved in, ISS

fasciculation of sensory neuron axon (biological process, GO:0097155)
- PAL_GLEAN10000964: involved in, ISS (occurs in ophthalmic vein)

glial cell migration (biological process, GO:0008347)
- PAL_GLEAN10012181: involved in, ISS

hair follicle development (biological process, GO:0001942)
- PAL_GLEAN10012181: involved in, ISS

heart development (biological process, GO:0007507)
- PAL_GLEAN10012181: involved in, ISS
- PAL_GLEAN10008007: involved in, ISS

heart morphogenesis (biological process, GO:0003007)
- PAL_GLEAN10012181: involved in, ISS

hematopoietic progenitor cell differentiation (biological process, GO:0002244)
- PAL_GLEAN10000575: involved in, ISS

hyaluronan catabolic process (biological process, GO:0030214)
- PAL_GLEAN10000575: involved in, ISS

inflammatory response to antigenic stimulus (biological process, GO:0002437)
- PAL_GLEAN10016660: involved in, ISS

intracellular signal transduction (biological process, GO:0035556)
- PAL_GLEAN10008007: involved in, ISS

intracellular zinc ion homeostasis (biological process, GO:0006882)
- SLC39A4: involved in, ISS

left/right pattern formation (biological process, GO:0060972)
- PAL_GLEAN10000964: involved in, ISS (happens during embryo development)

lymph node development (biological process, GO:0048535)
- PAL_GLEAN10002500: involved in, ISS

mRNA stabilization (biological process, GO:0048255)
- PAL_GLEAN10003514 (Glucagon / GIP / secretin / VIP family domain-containing protein): involved in, ISS

melanosome organization (biological process, GO:0032438)
- APOE: involved in, ISS

mesenchymal cell differentiation (biological process, GO:0048762)
- PAL_GLEAN10008007: involved in, ISS

mesenchyme migration (biological process, GO:0090131)
- PAL_GLEAN10008520: involved in, ISS

mitochondrial fission (biological process, GO:0000266)
- PAL_GLEAN10015723: involved in, ISS

necroptotic process (biological process, GO:0070266)
- PAL_GLEAN10002500: involved in, ISS

necroptotic signaling pathway (biological process, GO:0097527)
- PAL_GLEAN10001098 (Tumor necrosis factor): involved in, ISS

negative regulation of DNA-templated transcription (biological process, GO:0045892)
- PAL_GLEAN10000575: involved in, ISS

negative regulation of blood vessel endothelial cell migration (biological process, GO:0043537)
- PAL_GLEAN10000575: involved in, ISS

negative regulation of cell cycle (biological process, GO:0045786)
- PAL_GLEAN10000575: involved in, ISS

negative regulation of cell growth (biological process, GO:0030308)
- PAL_GLEAN10000575: involved in, ISS
- PAL_GLEAN10012181: involved in, ISS

negative regulation of cell population proliferation (biological process, GO:0008285)
- PAL_GLEAN10000575: involved in, ISS
- PAL_GLEAN10012181: involved in, ISS

negative regulation of cell-cell adhesion mediated by cadherin (biological process, GO:2000048)
- PAL_GLEAN10000575: involved in, ISS

negative regulation of epithelial cell proliferation (biological process, GO:0050680)
- PAL_GLEAN10000575: involved in, ISS
- PAL_GLEAN10012181: involved in, ISS

negative regulation of fat cell differentiation (biological process, GO:0045599)
- PAL_GLEAN10000575: involved in, ISS

negative regulation of gene expression (biological process, GO:0010629)
- PAL_GLEAN10000575: involved in, ISS
- PAL_GLEAN10016660: involved in, ISS

negative regulation of hyaluronan biosynthetic process (biological process, GO:1900126)
- PAL_GLEAN10000575: involved in, ISS

negative regulation of macrophage cytokine production (biological process, GO:0010936)
- PAL_GLEAN10000575: involved in, ISS
- PAL_GLEAN10012181: involved in, ISS

negative regulation of myoblast differentiation (biological process, GO:0045662)
- PAL_GLEAN10000575: involved in, ISS

negative regulation of myoblast proliferation (biological process, GO:2000818)
- PAL_GLEAN10026063 (Growth/differentiation factor 8): involved in, ISS

negative regulation of satellite cell differentiation (biological process, GO:1902725)
- PAL_GLEAN10026063: involved in, ISS

negative regulation of skeletal muscle satellite cell proliferation (biological process, GO:1902723)
- PAL_GLEAN10026063: involved in, ISS

negative regulation of skeletal muscle tissue development (biological process, GO:0048642)
- PAL_GLEAN10000575: involved in, ISS

phosphate-containing compound metabolic process (biological process, GO:0006796)
- PAL_GLEAN10000575: involved in, ISS

phototransduction, visible light (biological process, GO:0007603)
- PAL_GLEAN10011456: involved in, ISS (occurs in pinealocyte)

positive regulation of DNA-templated transcription (biological process, GO:0045893)
- PAL_GLEAN10008007: involved in, ISS

positive regulation of SMAD protein signal transduction (biological process, GO:0060391)
- PAL_GLEAN10000575: involved in, ISS
- PAL_GLEAN10012181: involved in, ISS

positive regulation of axon extension involved in axon guidance (biological process, GO:0048842)
- PAL_GLEAN10000964: involved in, ISS (occurs in trigeminal nerve; occurs in dorsal root ganglion; occurs in radial nerve; occurs in vagus nerve)

positive regulation of blood vessel endothelial cell migration (biological process, GO:0043536)
- PAL_GLEAN10000575: involved in, ISS

positive regulation of cardioblast differentiation (biological process, GO:0051891)
- PAL_GLEAN10012181: involved in, ISS

positive regulation of cartilage development (biological process, GO:0061036)
- PAL_GLEAN10026129: involved in, ISS

positive regulation of cell adhesion mediated by integrin (biological process, GO:0033630)
- PAL_GLEAN10012181: involved in, ISS

positive regulation of cell migration (biological process, GO:0030335)
- PAL_GLEAN10000575: involved in, ISS

positive regulation of cell population proliferation (biological process, GO:0008284)
- PAL_GLEAN10000575: involved in, ISS
- PAL_GLEAN10012181: involved in, ISS

positive regulation of chemotaxis (biological process, GO:0050921)
- PAL_GLEAN10000575: involved in, ISS

positive regulation of collagen biosynthetic process (biological process, GO:0032967)
- PAL_GLEAN10000575: involved in, ISS

positive regulation of endothelial cell proliferation (biological process, GO:0001938)
- PAL_GLEAN10008007: involved in, ISS

positive regulation of epidermal growth factor receptor signaling pathway (biological process, GO:0045742)
- PAL_GLEAN10000575: acts upstream of, ISS

positive regulation of epithelial cell migration (biological process, GO:0010634)
- PAL_GLEAN10012181: involved in, ISS

positive regulation of epithelial to mesenchymal transition (biological process, GO:0010718)
- PAL_GLEAN10000575: involved in, ISS
- PAL_GLEAN10012181: involved in, ISS

positive regulation of fibroblast migration (biological process, GO:0010763)
- PAL_GLEAN10000575: involved in, ISS

positive regulation of gene expression (biological process, GO:0010628)
- PAL_GLEAN10008007: involved in, ISS
- PAL_GLEAN10016660: involved in, ISS
- PAL_GLEAN10008520: involved in, ISS (has input UniProtKB:E1C3A6)

positive regulation of heart contraction (biological process, GO:0045823)
- PAL_GLEAN10012181: involved in, ISS

positive regulation of integrin biosynthetic process (biological process, GO:0045726)
- PAL_GLEAN10012181: acts upstream of, ISS

positive regulation of interleukin-17 production (biological process, GO:0032740)
- PAL_GLEAN10000575: involved in, ISS

positive regulation of isotype switching to IgA isotypes (biological process, GO:0048298)
- PAL_GLEAN10000575: involved in, ISS

positive regulation of neuron apoptotic process (biological process, GO:0043525)
- PAL_GLEAN10012181: involved in, ISS

positive regulation of phosphatidylinositol 3-kinase/protein kinase B signal transduction (biological process, GO:0051897)
- PAL_GLEAN10012181: involved in, ISS

positive regulation of protein import into nucleus (biological process, GO:0042307)
- PAL_GLEAN10000575: involved in, ISS

positive regulation of protein metabolic process (biological process, GO:0051247)
- PAL_GLEAN10000575: involved in, ISS

positive regulation of protein secretion (biological process, GO:0050714)
- PAL_GLEAN10012181: involved in, ISS

positive regulation of protein-containing complex assembly (biological process, GO:0031334)
- PAL_GLEAN10000575: involved in, ISS

positive regulation of stress-activated MAPK cascade (biological process, GO:0032874)
- PAL_GLEAN10012181: involved in, ISS

positive regulation of superoxide anion generation (biological process, GO:0032930)
- PAL_GLEAN10000575: involved in, ISS

positive regulation of timing of catagen (biological process, GO:0051795)
- PAL_GLEAN10012181: involved in, ISS

positive regulation of transcription by RNA polymerase II (biological process, GO:0045944)
- PAL_GLEAN10000575: involved in, ISS

prolactin secretion (biological process, GO:0070459)
- PAL_GLEAN10003514: involved in, ISS

protein folding (biological process, GO:0006457)
- PAL_GLEAN10023391: involved in, ISS

proteoglycan biosynthetic process (biological process, GO:0030166)
- PAL_GLEAN10026129: involved in, ISS

receptor catabolic process (biological process, GO:0032801)
- PAL_GLEAN10000575: involved in, ISS

regulation of CD8-positive, alpha-beta cytotoxic T cell extravasation (biological process, GO:2000452)
- PAL_GLEAN10002500: involved in, ISS

regulation of T cell mediated cytotoxicity (biological process, GO:0001914)
- PAL_GLEAN10002500: involved in, ISS

regulation of activated T cell proliferation (biological process, GO:0046006)
- PAL_GLEAN10002500: involved in, ISS

regulation of activation-induced cell death of T cells (biological process, GO:0070235)
- PAL_GLEAN10002500: involved in, ISS

regulation of adaptive immune response (biological process, GO:0002819)
- PAL_GLEAN10002500: involved in, ISS

regulation of cell population proliferation (biological process, GO:0042127)
- PAL_GLEAN10012181: involved in, ISS

regulation of epithelial to mesenchymal transition (biological process, GO:0010717)
- PAL_GLEAN10008007: involved in, ISS

regulation of gene expression (biological process, GO:0010468)
- PAL_GLEAN10000964: involved in, ISS (results in morphogenesis of ophthalmic nerve)
- PAL_GLEAN10008007: involved in, ISS

regulation of neurogenesis (biological process, GO:0050767)
- PAL_GLEAN10016660: involved in, ISS

regulation of stem cell proliferation (biological process, GO:0072091)
- PAL_GLEAN10016660: involved in, ISS

regulation of transforming growth factor beta2 production (biological process, GO:0032909)
- PAL_GLEAN10012181: involved in, ISS

regulation of type II interferon production (biological process, GO:0032649)
- PAL_GLEAN10002500: involved in, ISS

response to antibiotic (biological process, GO:0046677)
- PAL_GLEAN10020894: involved in, ISS

response to cholesterol (biological process, GO:0070723)
- PAL_GLEAN10000575: involved in, ISS

response to cold (biological process, GO:0009409)
- PAL_GLEAN10020894: involved in, ISS

response to estradiol (biological process, GO:0032355)
- PAL_GLEAN10000575: involved in, ISS

response to glucose (biological process, GO:0009749)
- PAL_GLEAN10006743 (Lipase domain-containing protein): involved in, ISS

response to growth hormone (biological process, GO:0060416)
- PAL_GLEAN10014447 (Insulin-like growth factor-binding protein 5): involved in, ISS
- PAL_GLEAN10020954 (non-specific serine/threonine protein kinase): involved in, ISS

response to heat (biological process, GO:0009408)
- PAL_GLEAN10020894: involved in, ISS
- PAL_GLEAN10004020: involved in, ISS

response to insulin-like growth factor stimulus (biological process, GO:1990418)
- PAL_GLEAN10020954: involved in, ISS

response to lipopolysaccharide (biological process, GO:0032496)
- PAL_GLEAN10016660: involved in, ISS

response to progesterone (biological process, GO:0032570)
- PAL_GLEAN10000575: involved in, ISS
- PAL_GLEAN10012181: involved in, ISS

response to wounding (biological process, GO:0009611)
- PAL_GLEAN10000575: involved in, ISS
- PAL_GLEAN10012181: involved in, ISS

salivary gland morphogenesis (biological process, GO:0007435)
- PAL_GLEAN10000575: involved in, ISS
- PAL_GLEAN10012181: involved in, ISS

sarcomere organization (biological process, GO:0045214)
- PAL_GLEAN10009933: involved in, ISS (occurs in skeletal muscle myoblast)

signal transduction (biological process, GO:0007165)
- PAL_GLEAN10012181: involved in, ISS

signaling (biological process, GO:0023052)
- PAL_GLEAN10012181: involved in, ISS

skeletal muscle fiber development (biological process, GO:0048741)
- PAL_GLEAN10009933: involved in, ISS (occurs in skeletal muscle myoblast)

skeletal muscle satellite cell migration (biological process, GO:1902766)
- PAL_GLEAN10017408 (Rho-related GTP-binding protein RhoC): involved in, ISS

spleen development (biological process, GO:0048536)
- PAL_GLEAN10002500: involved in, ISS

thymus development (biological process, GO:0048538)
- PAL_GLEAN10002500: involved in, ISS

transforming growth factor beta receptor signaling pathway (biological process, GO:0007179)
- PAL_GLEAN10000575: involved in, ISS
- PAL_GLEAN10012181: involved in, ISS
- PAL_GLEAN10008007: involved in, ISS

wound healing, spreading of cells (biological process, GO:0044319)
- PAL_GLEAN10017408: involved in, ISS

zinc ion transmembrane transport (biological process, GO:0071577)
- SLC39A4: involved in, IDA PMID:27321477

DNA binding (molecular function, GO:0003677)
- PAL_GLEAN10016660: enables, ISS

DNA binding, bending (molecular function, GO:0008301)
- PAL_GLEAN10006805: enables, ISS
- PAL_GLEAN10016660: enables, ISS

GTPase activity (molecular function, GO:0003924)
- PAL_GLEAN10015723: enables, ISS

RNA polymerase II cis-regulatory region sequence-specific DNA binding (molecular function, GO:0000978)
- PAL_GLEAN10019140: enables, ISS

alpha-actinin binding (molecular function, GO:0051393)
- PAL_GLEAN10009933: enables, ISS

amyloid-beta binding (molecular function, GO:0001540)
- PAL_GLEAN10012181: enables, ISS

bubble DNA binding (molecular function, GO:0000405)
- PAL_GLEAN10006805: enables, ISS

cis-regulatory region sequence-specific DNA binding (molecular function, GO:0000987)
- PAL_GLEAN10016660: enables, ISS

creatine kinase activity (molecular function, GO:0004111)
- PAL_GLEAN10020921: enables, ISS
- PAL_GLEAN10004020: enables, ISS

cysteine-type endopeptidase activity (molecular function, GO:0004197)
- PAL_GLEAN10026114: enables, ISS

double-stranded DNA binding (molecular function, GO:0003690)
- PAL_GLEAN10016660: enables, ISS

eukaryotic initiation factor 4E binding (molecular function, GO:0008190)
- PAL_GLEAN10021574: enables, ISS
- PAL_GLEAN10020676: enables, ISS

four-way junction DNA binding (molecular function, GO:0000400)
- PAL_GLEAN10006805: enables, ISS
- PAL_GLEAN10016660: enables, ISS

identical protein binding (molecular function, GO:0042802)
- SLC39A4: enables, IDA PMID:27321477

lipoprotein lipase activity (molecular function, GO:0004465)
- PAL_GLEAN10006743: enables, ISS

non-sequence-specific DNA binding, bending (molecular function, GO:0044378)
- PAL_GLEAN10006805: enables, ISS
- PAL_GLEAN10016660: enables, ISS

peptidyl-prolyl cis-trans isomerase activity (molecular function, GO:0003755)
- PAL_GLEAN10023391: enables, ISS

protein binding (molecular function, GO:0005515)
- PAL_GLEAN10000575: enables, ISS
- PAL_GLEAN10023391: enables, ISS

protein domain specific binding (molecular function, GO:0019904)
- PAL_GLEAN10020676: enables, ISS

protein homodimerization activity (molecular function, GO:0042803)
- PAL_GLEAN10015723: enables, ISS
- PAL_GLEAN10012181: enables, ISS
- PAL_GLEAN10009933: enables, ISS
- PAL_GLEAN10019140: enables, ISS

protein kinase activity (molecular function, GO:0004672)
- PAL_GLEAN10002500: enables, ISS (part of necroptotic signaling pathway)

protein serine/threonine kinase activity (molecular function, GO:0004674)
- PAL_GLEAN10002500: enables, ISS

signaling receptor binding (molecular function, GO:0005102)
- PAL_GLEAN10012181: enables, ISS

supercoiled DNA binding (molecular function, GO:0097100)
- PAL_GLEAN10006805: enables, ISS
- PAL_GLEAN10016660: enables, ISS

transcription corepressor activity (molecular function, GO:0003714)
- PAL_GLEAN10016724 (Histone deacetylase): enables, ISS

transforming growth factor beta binding (molecular function, GO:0050431)
- PAL_GLEAN10008007: enables, ISS

transforming growth factor beta receptor activity, type I (molecular function, GO:0005025)
- PAL_GLEAN10008007: enables, ISS

transforming growth factor beta receptor binding (molecular function, GO:0005160)
- PAL_GLEAN10012181: enables, ISS

type I transforming growth factor beta receptor binding (molecular function, GO:0034713)
- PAL_GLEAN10000575: enables, ISS

type II transforming growth factor beta receptor binding (molecular function, GO:0005114)
- PAL_GLEAN10000575: enables, ISS
- PAL_GLEAN10012181: enables, ISS

type III transforming growth factor beta receptor binding (molecular function, GO:0034714)
- PAL_GLEAN10000575: enables, ISS
- PAL_GLEAN10012181: enables, ISS

vinculin binding (molecular function, GO:0017166)
- PAL_GLEAN10009933: enables, ISS

zinc ion sensor activity (molecular function, GO:0106219)
- SLC39A4: enables, ISS

zinc ion transmembrane transporter activity (molecular function, GO:0005385)
- SLC39A4: enables, IDA PMID:27321477
